PPM1K
Homo sapiens, miEAA, miRTarBase mature

microRNAs (69):
hsa-miR-7703, hsa-miR-1292-3p, hsa-miR-204-3p, hsa-miR-211-3p, hsa-miR-1915-3p, hsa-miR-6086, hsa-miR-6734-3p, hsa-miR-1827, hsa-miR-3612, hsa-miR-1281, hsa-miR-4279, hsa-miR-6516-5p, hsa-miR-3167, hsa-miR-3667-3p, hsa-miR-6720-5p, hsa-miR-4485-5p, hsa-miR-1282, hsa-miR-6511a-5p, hsa-miR-4327, hsa-miR-4257, hsa-miR-4668-5p, hsa-miR-1976, hsa-miR-6778-3p, hsa-miR-4701-3p, hsa-miR-6736-3p,
hsa-miR-670-3p, hsa-miR-542-3p, hsa-miR-6736-5p, hsa-miR-876-5p, hsa-miR-4695-3p, hsa-miR-650, hsa-miR-377-5p, hsa-miR-6840-3p, hsa-miR-298, hsa-miR-1304-3p, hsa-miR-455-3p, hsa-miR-1910-3p, hsa-miR-129-5p, hsa-miR-6890-3p, hsa-miR-376a-5p, hsa-miR-6764-5p, hsa-miR-766-3p, hsa-miR-6742-3p, hsa-miR-6499-3p, hsa-miR-4793-3p, hsa-miR-2467-3p, hsa-miR-1227-3p, hsa-miR-498-5p, hsa-miR-5707, hsa-miR-4252,
hsa-miR-8061, hsa-miR-665, hsa-miR-5571-5p, hsa-miR-22-3p, hsa-miR-4760-5p, hsa-miR-2681-5p, hsa-miR-508-5p, hsa-miR-6512-3p, hsa-miR-7850-5p, hsa-miR-668-3p, hsa-miR-661, hsa-miR-6771-3p, hsa-miR-3197, hsa-miR-4726-3p, hsa-miR-6787-3p, hsa-miR-6807-5p, hsa-miR-6776-5p, hsa-miR-4695-5p, hsa-miR-1262
